Organism: Homo sapiens
Source: Enrichr library Rare Diseases AutoRIF Gene Lists
Set type: genes associated with a disease
Resource: https://amp.pharm.mssm.edu/geneshot/

Genes (36):
ACR ADRB2 AFP ASL BCR CA2 CACNA1D CACNA1S CAV1 CFTR CIC CLC CLCN1 CNBP CSK CYP11B2 DMPK GH1 HP KCNE3 KCNJ18 KCNJ2 KIT MMUT MTM1
NAV1 NOTO NUCLEOLIN PAM PDC PKD2 POMC PTH RYR1 SCN1B SCN4A

Set: Hyperkalemic periodic paralysis
